# establishment of cell polarity involved in ameboidal cell migration

Organism: Mus musculus
Source: Gene Ontology annotations
Aspect: biological process
Evidence codes: IBA biological aspect of ancestor; IMP mutant phenotype

The specification and formation of anisotropic intracellular organization that contributes to the self-propelled directed movement of an ameboid cell.

Genes annotated directly (3):
- Amotl2 (angiomotin-like 2): involved in, IBA
- Amotl1 (angiomotin-like 1): acts upstream of or within, IMP (occurs in aortic endothelial cell; occurs in aorta endothelium) PMID:19590046 | involved in, IBA
- Amot (angiomotin): acts upstream of or within, IMP (occurs in blood vessel endothelial cell) PMID:17699752; IMP (occurs in blood vessel endothelial cell) PMID:18824598 | involved in, IBA

Identifier: GO:0003365
Parent terms: is a establishment of cell polarity; part of ameboidal-type cell migration
